sporadic breast cancer
Homo sapiens, Alliance of Genome Resources disease annotations

A breast carcinoma that occurs in people who do not have a family history of that cancer or an inherited change in their DNA that would increase their risk for that cancer.

Identifier: DOID:8029
Parent terms: is a breast carcinoma
Evidence codes: IAGP association of genotype and phenotype; IDA direct assay

Associated genes (4):
- MLH1 (mutL homolog 1): implicated, IDA PMID:12173039
- PTEN (phosphatase and tensin homolog): implicated, IAGP PMID:15287024
- ESR1 (estrogen receptor 1): implicated, IDA PMID:17932744
- PHB1 (prohibitin 1): implicated, IAGP PMID:1540973

Shown not to apply (2):
- ESR1 : not implicated, IAGP PMID:17904846
- MTHFR (methylenetetrahydrofolate reductase): not implicated, IAGP PMID:28330681
